# HP_MIGRAINE_WITHOUT_AURA

Organism: Homo sapiens
Source: MSigDB 2026.2.Hs, Human Phenotype Ontology

Migraine without aura. Repeated headache attacks lasting 4-72 h fulfilling at least two of the following criteria: 1) unilateral location, 2) pulsating quality, 3) moderate or severe pain intensity, and 4) aggravation by or causing avoidance of routine physical activity such as climbing stairs. Headache attacks are commonly accompanied by nausea, vomiting, photophobia, or phonophobia. [https://orcid.org/0000-0002-0736-9199, PMID:15304572]

Members (8):
CACNA1A, CSNK1D, EDNRA, ESR1, KCNK18, LAMB1, TNF, TREX1

Exact source: HP:0002083
